# RNA polymerase II transcription elongation pathway

Organism: Rattus norvegicus
Source: Rat Genome Database Pathway Ontology annotations
Evidence codes: ISO sequence orthology

RNA polymerase II transcription elongation commences when the nascent transcript reaches about 25 residues. Some general transcription factors are released and the RNA polymerase II carries out elongation of the pre-mRNA transcript and proofreading. Various regulators control early elongation, proximal promoter pausing and full elongation proceedings. Nascent mRNA processing, splicing and alternative splicing are co-occurring.

Genes annotated directly (35):
- Eaf1 (ELL associated factor 1): ISO PMID:22895430
- Leo1 (LEO1 component of Paf1/RNA polymerase II complex): ISO PMID:20060942
- Cdc73 (cell division cycle 73): ISO PMID:20060942
- Ncbp1 (nuclear cap binding protein subunit 1): ISO PMID:24354960
- Supt16h (SPT16 homolog, facilitates chromatin remodeling subunit): ISO PMID:24050178
- Mllt1 (MLLT1, super elongation complex subunit): ISO PMID:22895430
- Paf1 (PAF1 component of Paf1/RNA polymerase II complex): ISO PMID:20060942
- Ell (elongation factor for RNA polymerase II): ISO PMID:22895430
- Tcea3 (transcription elongation factor A3): ISO PMID:24050178
- Ncbp2 (nuclear cap binding protein subunit 2): ISO PMID:24354960
- Ell2 (elongation factor for RNA polymerase II 2): ISO PMID:22895430
- Ccnt2 (cyclin T2): ISO PMID:24050178
- Mllt3 (MLLT3, super elongation complex subunit): ISO PMID:22895430
- Supt4h1 (SPT4 homolog, DSIF elongation factor subunit): ISO PMID:24050178
- Ell3 (elongation factor for RNA polymerase II 3): ISO PMID:22895430
- Ssrp1 (structure specific recognition protein 1): ISO PMID:24050178
- Ccnt1 (cyclin T1): ISO PMID:24050178
- Aff4 (ALF transcription elongation factor 4): ISO PMID:22895430
- Nelfb (negative elongation factor complex member B): ISO PMID:24050178
- Eaf2 (ELL associated factor 2): ISO PMID:22895430
- Cdk9 (cyclin-dependent kinase 9): ISO PMID:24050178
- Nelfe (negative elongation factor complex member E): ISO PMID:24050178
- Rtf1 (Rtf1, Paf1/RNA polymerase II complex component, homolog (S. cerevisiae)): ISO PMID:20060942
- Ctr9 (CTR9 component of Paf1/RNA polymerase II complex): ISO PMID:20060942
- Skic8 (SKI8 subunit of superkiller complex): ISO PMID:20060942
- Tcea1 (transcription elongation factor A1): ISO PMID:24050178
- Ccnk (cyclin K): ISO PMID:24050178
- Supt5h (SPT5 homolog, DSIF elongation factor subunit): ISO PMID:24050178
- Gtf2f1 (general transcription factor IIF subunit 1): ISO PMID:24050178
- Tcea2 (transcription elongation factor A2): ISO PMID:24050178
- Nelfcd (negative elongation factor complex member C/D): ISO PMID:24050178
- Nelfa (negative elongation factor complex member A): ISO PMID:24050178
- Aff1 (ALF transcription elongation factor 1): ISO PMID:22895430
- Gtf2f2 (general transcription factor IIF subunit 2): ISO PMID:24050178
- Rngtt (RNA guanylyltransferase and 5'-phosphatase): ISO PMID:24354960

Identifier: PW:0001331
Parent terms: part of RNA polymerase II transcription pathway
